merge
Homo sapiens, Harmonizome dataset GeneRIF Biological Term Annotations

Set type: biological term
Association: gene-biological term associations from literature-supported statements describing functions of genes
Measurement: association by literature curation

Genes (7):
ITGB3, CD247, ITGAV, ZAP70, FBN1, GRB2, RPL11
